Organism: Homo sapiens
Source: Enrichr library Virus-Host PPI P-HIPSTer 2020
Set type: human proteins that interact, or are predicted to interact, with a virus or viral protein
Resource: http://phipster.org/

Genes (678):
A6NKZ8, A8MQB9, A8MYG8, AAK1, ABHD17B, ABLIM2, ABTB1, ABTB2, ABTB3, ACAP1, ACAP2, ACAP3, ACBD6, ACVR1C, AGAP1, AGAP11, AGAP2, AGAP3, AGAP4, AGAP5, AGAP6, AGAP7P, AGAP9, AHCY, AKT1,
AKT3, AMHR2, ANK1, ANK2, ANK3, ANKAR, ANKDD1A, ANKDD1B, ANKEF1, ANKFN1, ANKFY1, ANKHD1, ANKIB1, ANKK1, ANKLE1, ANKLE2, ANKMY1, ANKMY2, ANKRA2, ANKRD1, ANKRD10, ANKRD11, ANKRD12, ANKRD13A, ANKRD13B,
ANKRD13C, ANKRD16, ANKRD17, ANKRD18A, ANKRD18B, ANKRD19P, ANKRD2, ANKRD20A1, ANKRD20A2P, ANKRD20A3P, ANKRD20A4P, ANKRD20A5P, ANKRD20A8P, ANKRD22, ANKRD23, ANKRD24, ANKRD26, ANKRD26P1, ANKRD27, ANKRD28, ANKRD29, ANKRD30A, ANKRD30B, ANKRD30BL, ANKRD31,
ANKRD33, ANKRD33B, ANKRD34A, ANKRD34B, ANKRD34C, ANKRD35, ANKRD36, ANKRD36B, ANKRD36C, ANKRD37, ANKRD39, ANKRD40, ANKRD42, ANKRD44, ANKRD45, ANKRD46, ANKRD49, ANKRD50, ANKRD52, ANKRD53, ANKRD54, ANKRD55, ANKRD6, ANKRD60, ANKRD61,
ANKRD62, ANKRD63, ANKRD65, ANKRD66, ANKRD7, ANKRD9, ANKS1A, ANKS1B, ANKS3, ANKS4B, ANKS6, ANKZF1, APP, ARF6, ARHGEF28, ARX, ASAP1, ASAP2, ASAP3, ASB1, ASB10, ASB11, ASB12, ASB13, ASB14,
ASB15, ASB16, ASB18, ASB2, ASB3, ASB4, ASB5, ASB6, ASB7, ASB8, ASB9, ASPG, ASZ1, AURKA, AURKC, BAG3, BANK1, BARD1, BCL3, BCL6, BCOR, BCORL1, BRCA1, BRSK1, BRSK2,
CADM2, CAMK1, CAMK1D, CAMK2D, CAMKK1, CAMKK2, CAMKV, CAMTA1, CAMTA2, CAPZA1, CAPZA2, CAPZB, CASKIN1, CASKIN2, CASP1, CASP10, CASP12, CASP14, CASP2, CASP3, CASP4, CASP5, CASP7, CASP8, CASP9,
CCDC144A, CCDC144BP, CCDC144CP, CCDC87, CDC42BPB, CDC42BPG, CDK1, CDK10, CDK11A, CDK11B, CDK13, CDK15, CDK16, CDK17, CDK2, CDK20, CDK3, CDK4, CDK5, CDK6, CDK7, CDK8, CDK9, CDKL1, CDKL4,
CDKL5, CDKN2A, CDKN2B, CDKN2C, CDKN2D, CHEK1, CHEK2, CHFR, CHMP7, CHUK, CILK1, CIT, CLIP3, CLIP4, CLK1, CLK4, CLPB, CRLF1, CSNK1A1, CSNK1A1L, CSNK1D, CSNK1E, CSNK2A1, CSNK2A2, CSNK2A3,
CTNNB1, CTTNBP2, CUL3, DAPK1, DAPK3, DCLK1, DCLK2, DCLK3, DDR2, DGKI, DGKZ, DMPK, DST, DTX4, DYRK1A, DYRK1B, DYRK2, DYRK3, DYRK4, DZANK1, EEF2K, EGFR, EHF, EHMT1, EHMT2,
ELK4, EMB, EP300, EPHA5, EPHA6, ERBB2, ERBB3, ERBB4, ERF, ERG, ERN2, ESPN, ESPNL, ESR1, ETS1, ETS2, ETV1, ETV4, ETV5, EZR, FANK1, FEM1A, FEM1B, FEM1C, FEV,
FHL2, FN1, FYN, GABBR1, GABPA, GABPB1, GABPB2, GATA6, GIT1, GIT2, GLS, GLS2, GPANK1, GRB2, GRK1, GRK2, GRK3, GRK4, GRK5, GRK6, GRK7, GSK3A, GSK3B, GUCY2D, GUCY2F,
HACE1, HECTD1, HIPK1, HIPK2, HIPK4, HSP90AA1, HSP90AB1, HSPA4, HSPA5, HSPA8, HUNK, IBTK, IGF1R, IKBKB, ILK, INVS, IRAK1, ISG15, ISL1, JAK1, KALRN, KANK1, KANK2, KANK3, KANK4,
KIDINS220, KMT2A, KRIT1, LATS1, LCORL, LHX8, LIMD1, LIMS2, LMCD1, LMTK1, LMTK3, LMX1B, LNX1, LRRK1, LRRK2, LTN1, LYN, MAK, MAP2K3, MAP2K5, MAP3K1, MAP3K10, MAP3K13, MAP3K15, MAP3K19,
MAP3K2, MAP3K7, MAP3K8, MAP4K1, MAP4K3, MAP4K5, MAPK1, MAPK10, MAPK12, MAPK13, MAPK14, MAPK15, MAPK3, MAPK4, MAPK6, MAPK7, MAPK8, MAPKAPK3, MARK2, MAST1, MAST4, MASTL, MELK, MGST3, MIB1,
MIB2, MID1, MID2, MINK1, MKNK1, MOK, MPHOSPH8, MSN, MTHFD1, MTPN, MYLK3, MYLK4, MYO16, MYO3A, MYO3B, NEK10, NEK11, NEK2, NEK4, NEK5, NEK6, NEK8, NEK9, NFAT5, NFATC1,
NFATC3, NFATC4, NFKB1, NFKB2, NFKBIA, NFKBIB, NFKBID, NFKBIE, NFKBIL1, NFKBIZ, NIM1K, NLK, NOTCH1, NOTCH2, NOTCH3, NOTCH4, NPR2, NRARP, NRBP1, NRBP2, NUAK1, NUAK2, NUDT12, OBI1, OBSCN,
OSBPL1A, OSTF1, OTC, OXSR1, PAICS, PAK1, PAK2, PAK3, PAK4, PCGF6, PDGFRB, PDPK1, PDPK2P, PEX10, PHKG1, PHKG2, PIK3AP1, PIK3R3, PIM1, PKHD1, PKMYT1, PKN1, PKN2, PLA2G6, PLEC,
PLK1, PLK2, PLK3, PLK4, PML, PNCK, POLR1G, POTEA, POTEB, POTEB2, POTEC, POTED, POTEE, POTEF, POTEG, POTEH, POTEI, POTEJ, POTEM, PPP1CA, PPP1CB, PPP1CC, PPP1R12A, PPP1R12B, PPP1R12C,
PPP1R13B, PPP1R13L, PPP1R16A, PPP1R16B, PPP1R27, PPP1R2B, PPP2CA, PRICKLE1, PRICKLE2, PRKAA1, PRKACA, PRKACB, PRKACG, PRKCA, PRKCB, PRKCD, PRKCE, PRKCH, PRKCI, PRKCZ, PRKD1, PRKG1, PRKG2, PRKX, PRKY,
PRPF19, PSKH1, PSKH2, PSMC1, PSMD1, PSMD10, PSMD4, PTK6, PXN, Q5SRD3, Q5T2P9, RAB23, RAD23B, RAG1, RAI14, RASGRP4, RB1, RBBP6, RBPJ, RBX1, RCOR1, REL, RELA, RELB, RFXANK,
RIPK2, RIPK4, RNASEL, RNF10, RNF113B, RNF135, RNF138, RNF19A, RNF5, ROS1, RPL24, RPS24, RPS3, RPS6KA1, RPS6KA4, RPS6KB1, RPS6KC1, RPS6KL1, RSKR, SBK2, SCYL2, SGK2, SHANK1, SHANK3, SHROOM1,
SIK1, SKP1, SLF1, SMAP2, SNCAIP, SNRK, SOWAHA, SOWAHB, SOWAHC, SOWAHD, SPEG, SPIC, SPTBN1, SQSTM1, SRC, SRMS, SRPK2, SRPK3, STAT1, STAT3, STK11, STK17A, STK17B, STK24, STK25,
STK32A, STK32B, STK32C, STK33, STK35, STK36, STK38L, STK39, STK4, STK40, STKLD1, STRADA, STX2, STX3, STYK1, SUMO1, SUMO2, TANC1, TANC2, TAOK3, TAP2, TESK2, TEX14, TLK2, TNIK,
TNKS, TNKS2, TNNI3K, TOM1L2, TONSL, TP53, TP53BP2, TP53RK, TP73, TRAF3, TRANK1, TRIB2, TRIM10, TRIM21, TRIM28, TRIM5, TRIM55, TRIM62, TRIM73, TRPA1, TRPC1, TRPC3, TRPC4, TRPC5, TRPC6,
TRPC7, TRPV1, TRPV2, TRPV3, TRPV4, TRPV5, TRPV6, TSSK1B, TSSK2, TSSK3, TSSK4, TTBK1, TTBK2, TUBA1A, TUBA1B, TUBA1C, TUBA3C, TUBA3E, TUBA4A, TUBA4B, TUBA8, TUBB, TUBB1, TUBB2A, TUBB2B,
TUBB3, TUBB4A, TUBB4B, TUBB6, TUBB8, TUBD1, TUBE1, TUBG1, TUBG2, UACA, UBC, UBD, ULK4, USH1G, VARS1, VCAM1, WEE2, WNK3, WTIP, YTHDC2, YWHAE, YWHAQ, YWHAZ, ZDHHC13, ZDHHC17,
ZNF185, ZNHIT1, ZYX

Gene set: Yaba-like disease virus 11L protein (gene: 11L)
